# arteriosus

Organism: Homo sapiens
Source: Harmonizome dataset GeneRIF Biological Term Annotations
Set type: biological term
Association: gene-biological term associations from literature-supported statements describing functions of genes
Measurement: association by literature curation

Genes (22):
LCN2, KCNB1, NKX2-6, CYP2C9, KCNA5, SPP1, NFATC1, TFAP2B, NPPB, LMNA, FABP3, NPPA, PTGS1, PLXND1, MYH11, MTHFR, GATA6, CYP2C8, DNM1L, PTGER4, NKX2-5, PTGER2
